# SUM1 (Sum1p)

Organism: Saccharomyces cerevisiae
Source: TFLink, small- and large-scale evidence

Targets (509):
SCW10, CAF130, URA1, MCH5, APA1, SMC4, SPO77, BUD27, CPR6, SPS1, GUP1, UBC7, RRP36, YIP4, CBF1, RMD1, YPS1, BNA6, YPR1, RPS22A, APC5, LSB1, FAT1, ARC35, GOS1,
GAS4, YNG2, OSW1, COS8, SMA2, CUP1-2, ERG11, DDI3, BNA5, RRN11, MRPL6, HNT1, SBP1, SNO2, GRE2, ENO2, ASP1, SNZ2, CUP2, RVS161, RCR1, GND1, SPL2, RPS1A, GET2,
PNC1, CUP1-1, SEC63, FLC3, INM2, FLO5, IFA38, YET1, ISY1, EAF6, PHO12, REV7, NOP16, CTF13, SPO19, VPS55, SIR2, ROG3, PMT2, GPI2, SEC27, PER33, SCW11, DON1, ALD3,
RFA2, AUS1, ORC1, MIX23, UPS3, SOL3, SPO74, RRP12, PCL7, OPI10, SVS1, PUN1, IZH4, VTC3, YPS3, COS3, PFS1, ERO1, BCY1, SNA3, TY2A-C, FIT1, IMP2, HHO1, TY2A-F,
DFM1, MPS1, OCA2, LAG1, EAR1, EEB1, CTR3, ASI1, AUA1, COY1, YRF1-5, BMS1, RPS16B, VRG4, KAR2, NET1, HUA1, SNG1, INO1, RPL1B, FUN26, IRC18, COS4, AAT2, MMF1,
MAG1, AYR1, PHO5, TY2A-DR3, CMK2, CBR1, FRE1, EPT1, SMK1, ATG5, SAS10, MID2, ICT1, DCV1, AIM17, SFG1, SAR1, PET8, EMC3, LYS9, GAS3, FUS2, ECM23, PRM6, PDE1,
UBI4, IMH1, MTG1, TIM18, ADE13, DTR1, HXT13, ADH3, HTZ1, ROK1, MNT4, MCH4, MLF3, SWI1, HUR1, HXT17, VIP1, HEK2, SPR1, CWP1, TVP38, BMT5, RTC2, PPM2, SAS5,
GAS2, CTF19, FRM2, IMP2', POR1, GIP1, FSH2, URA4, KHA1, SED1, CRR1, TY1B-JR1, KRI1, SCS7, SVP26, NNK1, RPG1, DSE2, PHO85, SIR4, EDC2, ALD2, COS1, ARG4, MFA1,
MBF1, ABF1, SUM1, GND2, NRT1, ADH2, POR2, AIM19, VPH1, IRC15, BXI1, FES1, HSP42, PHM6, UGP1, BNA1, COX5A, MDE1, YFT2, PRE3, SUR1, MRPS12, NOC4, FUN30, BUD22,
ERV29, TKL1, PRM4, RPS2, OM14, ARC40, SPS19, HCH1, SOR1, CDA1, ATG39, MRP8, PPH22, SNZ3, LYS1, DBP7, CGR1, NOP13, DAL4, PES4, ERR3, SNO1, REV1, NMA1, ORM2,
TFB1, RRT14, CSG2, PFF1, DAL1, MUM3, PRE8, TPS1, PAU19, STP3, PRB1, AIM6, TMS1, SSF2, WTM1, ERG28, HFI1, BFR2, PRM1, ECM4, JHD2, LIP1, HGH1, YGP1, ADK1,
FZO1, POM33, RPL16A, CHA1, NDT80, ADE17, KAP104, PIN3, MAM1, PHO89, ARG1, HSP104, VPS68, CRF1, OXR1, DIA1, REG2, CYC1, YOP1, DNL4, SPS18, PEF1, LAS21, ANB1, SPO20,
AVT6, TEC1, PDR17, ASE1, HOM6, THI7, ERG13, HXT12, PAU6, LDS1, IPT1, YDC1, CDA2, ALG6, TEP1, HXT11, CIS3, YKU80, HYR1, UBP7, GPP1, DSE1, TAF14, SPO21, HSP12,
SRL4, FET5, FRE7, FDH1, DBP9, ISW2, SNL1, HSP82, DID2, PIG1, NOP15, ELO3, TPT1, GAT2, SSB1, HXT14, ELO1, ADH7, RCN2, GDT1, PHO11, MIR1, COX19, SDH3, OST4,
ENP2, THG1, DIT1, BDF2, HIS3, TSC10, MCR1, UBC11, PDC1, THI72, SNZ1, RAD2, MAK16, RPL1A, UMP1, ADD66, RPN10, ATG34, LTV1, FKS1, CDC21, RPL11A, ZDS2, TRR2, ALT1,
DAL80, PGC1, EST1, PRM7, SPS2, CKS1, RRT5, SWH1, OMS1, SCT1, RPL7A, SRL2, SYT1, MDJ2, RPL6A, NOP53, OSW2, LEU1, GYP6, ZRT1, GCR1, YVH1, AFG3, PAU10, FDH2,
ECM8, SOL1, ORC3, DCS1, HXT10, PHD1, GPD1, NUP157, VMA6, FIG1, KTR4, SCP1, YHB1, CNS1, RBD2, SMA1, SGS1, VTH2, ARC15, VPS61, ETR1, RPL5, TY1B-JR2, LSP1, TDH1,
COS6, HIS2, GPM1, SMI1, TNA1, JJJ1, SPB1, APP1, DGK1, SEO1, HOL1, HTA1, HFD1, TMC1, GEX2, KRE1, ASN1, BNA2, ARA1, ILV3, LDS2, RPS28B, PFA5, TPI1, RIB4,
COS2, QCR8, SPS4, MSR1, FYV7, YPQ1, BNA4, EBP2, TY1A-JR1, PLC1, ANS1, FET4, CPR4, DIT2, HTB2, PYK2, RPL14A, ERV41, CSH1, MF(ALPHA)1, TPK2, STE3, NPT1, IME1, PXR1,
SPO75, SSP1, TVP18, LOH1, SIS1, MRK1, SPR3, THI12, PGI1, HXT1, HYP2, PFK27, POL30, UIP3, MRPL35, RPS5, ZRC1, PFS2, TY1A-JR2, PIL1, RIX7, SPS22, OCH1, SPO23, RPS23B,
ALD5, YSW1, YET3, TIS11, NOP4, HTA2, THI6, THI11, SIN3
